Organism: Homo sapiens
Source: DisGeNET, all sources
Class: Neoplastic Process

Score below 0.1, mostly text-mined (18):
BRAF, GNA11, CCND1, GNAQ, HTC2, IFI27, NRAS, NTRK3, PSMD9, ZNRD2, DCTN6, CRTC1, SCAPER, TMED7, CYSLTR2, TICAM2, TMED7-TICAM2, H3P23

Disease: Melanocytoma
UMLS: C0334431
